Organism: Rattus norvegicus
Source: Gene Ontology annotations
Aspect: molecular function
Evidence codes: IEA electronic annotation; ISO sequence orthology

Genes annotated directly (3):
- Il20ra (interleukin 20 receptor subunit alpha): enables, ISO
- Il20rb (interleukin 20 receptor subunit beta): enables, ISO
- Il22ra1 (interleukin 22 receptor subunit alpha 1): enables, IEA; ISO

GO term: interleukin-20 binding
Binding to interleukin-20.
Identifier: GO:0042015
Synonyms: IL-20 binding
Parent terms: is a cytokine binding
